Organism: Homo sapiens
Source: DisGeNET, all sources
Class: Disease or Syndrome

Score below 0.1, mostly text-mined (36):
PRSS57, ABO, ABCC6, BCS1L, CHN1, CLDN7, ACE, FBN1, FOXC1, FUT2, CBLIF, IL1B, MRC1, PAK3, POLA1, RENBP, RTN2, SARS1, SKI, TFF3, NR4A3, BCAR3, PER2, CLDN1, RGN,
SH2D3A, NCKIPSD, AHI1, SARS2, FLVCR2, CCDC88A, KIAA1217, ZNF469, SPECC1, MPEG1, AD10

Disease: Acute gastroenteritis
UMLS: C0267446
